GOBP_PEPTIDE_ANTIGEN_ASSEMBLY_WITH_MHC_CLASS_I_PROTEIN_COMPLEX
Mus musculus, MSigDB 2026.2.Mm, GO biological process

peptide antigen assembly with MHC class I protein complex

Exact source: GO:0002502

Members (8):
B2m, Calr, Erap1, Pdia3, Tap1, Tap2, Tapbp, Tapbpl
